Organism: Homo sapiens
Source: Harmonizome dataset GO Molecular Function Annotations 2015
Set type: molecular function

Genes (42):
BABAM2 BEX3 BID CASP8 CASP8AP2 CD40LG CD70 CFLAR DAB2IP EDA FADD FASLG FEM1B LTA LTB MADD MYD88 NGF PIDD1 RIPK1 SIVA1 STAT1 TMBIM1 TNF TNFSF10
TNFSF11 TNFSF13 TNFSF13B TNFSF14 TNFSF15 TNFSF18 TNFSF4 TNFSF8 TNFSF9 TRADD TRAF1 TRAF2 TRAF3 TRAF4 TRAF6 TRAP1 TRIM37

Gene list: tumor necrosis factor receptor superfamily binding
Interacting selectively and non-covalently with any member of the tumor necrosis factor receptor superfamily. (Gene Ontology, GO_0032813)
Link: http://amigo.geneontology.org/amigo/term/GO:0032813
